Organism: Homo sapiens
Source: Harmonizome dataset Phosphosite Textmining Biological Term Annotations
Set type: biological term
Association: protein-biological term associations by occurrence of biological term in abstracts of publications describing phosphosite on protein
Measurement: association by text-mining

Genes (490):
RUNX2, BCL2, PTPRB, PHB1, ATF2, ARHGAP31, EIF5, PITPNB, TFCP2, NFKBIA, YWHAB, PER2, BID, MKNK1, KIT, WASF2, MAPK9, TRIM28, EPHB1, PAG1, ERBB2, RARA, LASP1, FGF2, STK4,
PRKD1, GRB2, EIF4EBP1, MCTS1, ADRB2, NFKB1, CDK2, SH3GL1, NCOR2, HRAS, BECN1, IKBKB, LIMK2, ATF1, TTK, HSF1, MUC1, SCRIB, APP, PRKAA2, PPP2CA, RPS6KA3, MYB, EZR, INSR,
MEF2A, PRKCD, CDC6, H2AX, CCND3, ERBB3, BUB1B, EPHA5, PRKCZ, ITGB1, GRK2, TFEB, GRB14, KHDRBS3, VASP, PITPNA, STAT1, SKAP2, GRIN1, MEF2C, BIK, NR5A1, KSR1, IRS4, MYL9,
GSK3B, MAPT, WT1, KAT5, FGF10, NGEF, MAPK1, HCRTR1, PRKACA, YBX1, RPS6KA1, CTNND1, ZFP36, FLRT1, CCNE2, NTRK3, EIF2AK4, RIN1, DUSP6, F2R, PTEN, CRY1, ETS1, NTRK1, DAB1,
IFNGR1, LYN, RET, LIMA1, SYN2, PVR, TAB3, UBXN1, MYL12B, DDX5, TGFB1I1, CCNE1, PRKDC, CDK1, PKM, GRIN2B, FOXO4, ETS2, PTK2B, NPM1, ARHGAP22, DNM1L, HCK, IRX2, XPA,
DYRK2, CRKL, FOXO1, PIK3R1, ADAM17, CBL, SRSF5, NFATC2, STAT6, BRCA1, NFATC4, FGFR4, PAK1, PLCG1, PRKAA1, SMAD2, NFE2L2, SIAH1, RACK1, GYS1, CDC7, WASL, MAP3K11, SLC9A3, JAK1,
ATM, FGFBP1, SMC1A, IRF3, TK1, TFPI, CAPN2, TRPC3, PTGES3, TOPBP1, CDH1, TSC1, DBNL, SHC1, SDC4, PRKRA, MAPK7, CDKN1B, MAP2, IFNAR2, MPL, FOXG1, NF2, ELAVL1, SGK3,
CDC25C, SIAH2, HIP1, FAS, MCL1, UBTF, ACTN4, CFL1, NR4A1, LGALS3, CTNND2, PTPN12, JUN, FGFR3, ITGB3, CCND1, RASA1, MAP3K5, MAP3K7, JAK2, PTPRO, PPP1R14A, USP28, GRIP1, MEGF10,
NPHS1, BCAR1, CASP2, RCAN1, CALD1, PLSCR1, CNN3, DAPP1, SGK1, H3-3A, ALK, HMGN1, H3C2, STAT4, PKN1, CHEK2, ABL2, CHUK, CEACAM1, LIMK1, STMN1, PPP1R14B, FLCN, AKT1S1, ELK1,
CCR5, CUX1, DDR1, VIM, EIF2B5, CDK6, AQP9, H3C1, FRS2, FOXM1, ENAH, ITGB4, BCL2L11, GJA1, RAC1, SERPINA1, NUAK1, CAMK2A, ACACA, GTF2I, XBP1, CSF1R, LPP, PDGFRB, RPS6,
TICAM2, POLH, SGK2, SLC9A1, FYN, SOX2, AMPH, CDK4, SERPINB5, HIF1A, PRKCB, G6PD, SLK, IGF2BP3, TXN, RB1, H3-3B, POLR2A, RAPH1, PGR, CEBPB, PRKG1, FBXO31, STAT3, PAK2,
MDM4, PSTPIP1, APEX1, PPP1R12A, TRIP6, LDLRAP1, PARP1, CDCA7, LATS1, YWHAH, PDE4D, MTOR, NCOA3, MAPK14, RAD17, GAB2, RHEB, CDCP1, ENPP3, CHEK1, BMF, BMAL1, PDHA1, PTS, SNCA,
CASP9, FER, DPYSL2, CTBP1, S100A11, PIN1, FGFR2, DYNLT1, ACADVL, CBX1, CORO1B, TERT, PXN, BAD, AICDA, RELA, SOX9, ARHGEF7, DCLRE1C, REL, MAPKAPK2, BRAF, RANBP3, BLM, H2BC15,
SPRY2, NDRG1, TSC2, RPS6KB1, PRKCA, MOS, BCR, AGAP2, TP53, CLOCK, TCF3, STAT5A, LPIN1, PPARG, BASP1, VANGL2, ZC3HC1, OSBP, CIZ1, ABL1, STAT2, CRK, SGO1, MAP2K1, MAP2K4,
NMNAT1, LRP6, BCL10, PRKCE, MAPK8, IKBKG, FOS, SH3PXD2A, TAB2, SRF, TGM2, IGF2BP1, APC, EPHA4, MDM2, PTPN11, OPRM1, ROCK2, MYC, GSK3A, EIF2AK3, TAX1BP1, EIF4E, SPHK1, EVL,
PTK2, JUND, TJP1, IFNAR1, ARHGEF2, LIFR, SRC, FLI1, RTN4, NTRK2, YWHAZ, STAT5B, CTNNB1, ACO1, SCN1B, PTPRH, STIP1, ESR1, CAV1, CREB1, CDKN2A, ATR, NR3C1, TP53BP1, RAF1,
CSNK1E, PLA2G4A, IRS1, PTPN1, DAPK1, ACTN1, ARHGAP42, ELMO1, ARHGDIA, PCNA, TAB1, EIF2S1, CDKN1A, MAPK3, VCL, LRP1, VAV3, EGFR, STK3, FLT4, SMAD3, HTR2A, YAP1, PLD1, RTKN,
AKAP12, TFRC, BTK, CLASP2, PTPRA, SMARCD3, MCM2, PRL, PPP1R2, IL1R1, FOXO3, PDGFRA, GAP43, RUNX1, DOK1, MAPKAPK5, ADD1, LCK, CDK10, AGTR1, ERCC3, GLI2, PDPK1, ASGR2, RPS6KA5,
SP1, ARHGAP35, PLD2, ARRB1, RICTOR, CTTN, GAPDH, RAD9A, NPAT, CAV2, WWOX, HSPB1, CDKN1C, G3BP1, MAP2K2, MECOM, RASGRF1, ATG5, MYOD1, FGFR1, NR0B2, NBN, DRD2, PLIN1, IGF1R,
MET, GAB1, GATA4, IL6ST, GLP1R, KDR, ARHGAP12, ID3, AKT1, RPA2, FLOT2, EPHA3, KMT2A, MYF6, GNG12

Gene list: fibroblasts
